Organism: Macaca mulatta
Source: Gene Ontology annotations
Aspect: molecular function
Evidence codes: IEA electronic annotation

Genes annotated directly (1):
- CALB1 (calbindin 1): enables, IEA

GO term: calcium ion binding involved in regulation of postsynaptic cytosolic calcium ion concentration
The directed change of free calcium ion concentration in the postsynaptic cytosol via the reversible binding of calcium ions to calcium-binding proteins in the cytosol thereby modulating the spatial and temporal dynamics of changes in postsynaptic cytosolic calcium concentrations.
Identifier: GO:0099567
Synonyms: calcium ion binding involved in regulation of postsynaptic cytosolic calcium levels; postsynaptic calcium ion buffering
Parent terms: is a calcium ion binding
